Organism: Bos taurus
Source: Gene Ontology annotations
Aspect: biological process
Evidence codes: IEA electronic annotation

Genes annotated directly: involved in, IEA (4):
- CCM2 (CCM2 scaffold protein)
- CCM2L (CCM2 like scaffold protein)
- CD34 (CD34 molecule)
- KDR (kinase insert domain receptor)

Further genes annotated to more specific terms (36):
- ACVRL1 (activin A receptor like type 1)
- AMOTL2 (angiomotin like 2)
- BMPR2 (bone morphogenetic protein receptor type 2)
- BSG (basigin)
- CDH5 (cadherin 5)
- CLDN3 (claudin 3)
- COL18A1 (collagen type XVIII alpha 1 chain)
- CSNK2B (casein kinase 2 beta)
- CTNNB1 (catenin beta 1)
- CUL3 (cullin 3)
- DLL1 (delta like canonical Notch ligand 1)
- DSP (desmoplakin)
- EDN1 (endothelin 1)
- EDNRA (endothelin receptor type A)
- F11R (F11 receptor)
- F2RL1 (F2R like trypsin receptor 1)
- FSTL1 (follistatin like 1)
- HPSE (heparanase)
- KCTD10 (potassium channel tetramerization domain containing 10)
- KDM6B (lysine demethylase 6B)
- MESP1 (mesoderm posterior bHLH transcription factor 1)
- MET (MET proto-oncogene, receptor tyrosine kinase)
- MSN (moesin)
- NOTCH1 (notch receptor 1)
- PDE2A (phosphodiesterase 2A)
- PECAM1 (platelet and endothelial cell adhesion molecule 1)
- PPP1R16B (protein phosphatase 1 regulatory subunit 16B)
- PROX1 (prospero homeobox 1)
- PROX2 (prospero homeobox 2)
- RAP1A (RAP1A, member of RAS oncogene family)
- RAP1B (RAP1B, member of RAS oncogene family)
- RAP2C (RAP2C, member of RAS oncogene family)
- RAPGEF2 (Rap guanine nucleotide exchange factor 2)
- RHOB (ras homolog family member B)
- TJP2 (tight junction protein 2)
- TJP3 (tight junction protein 3)

GO term: endothelium development
The process whose specific outcome is the progression of an endothelium over time, from its formation to the mature structure. Endothelium refers to the layer of cells lining blood vessels, lymphatics, the heart, and serous cavities, and is derived from bone marrow or mesoderm. Corneal endothelium is a special case, derived from neural crest cells.
Identifier: GO:0003158
Parent terms: is a epithelium development
Child terms with annotated genes: morphogenesis of an endothelium (5); endothelial cell differentiation (30); glomerular endothelium development (4)
